Organism: Homo sapiens
Source: Enrichr library Enrichr Users Contributed Lists 2020
Set type: gene lists contributed by users
Resource: https://maayanlab.cloud/Enrichr

Genes (114):
ARHGAP9, GLA, DBI, IPMK, CDHR1, BHLHE41, ZNF735, MSMO1, FASN, FAM162B, TUBA1C, USP44, GGH, PCSK9, ACACA, FAM124A, CHAC1, ZNF679, CPEB1, ACAT2, KIAA0319, INHBE, ZNF486, CLCN5, HMGCR,
EBP, ORC6, ASNS, FDPS, RBM20, MVK, SLC7A8, GINS4, FAM117A, MCOLN2, INSIG1, GREB1, SQLE, NSDHL, TRIM63, SLC7A5, CTH, SC5D, ZNF506, DIRAS1, ADM2, FAM131C, DHCR7, PDK1, PIK3R3,
ABCA5, PGAM4, SCD, TUBB2A, PSMG1, TUBA4A, BHLHE40, MTHFD2, RAB32, RNF125, STARD4, PGAM1, CRYM, FABP3, RAP1GAP, MCOLN3, CCDC167, TMEM151A, MNS1, HMGCS1, TIMM17A, AUNIP, TUBB2B, CEBPG, SEC61A2,
NOC3L, SLC6A12, TMEM171, ANK2, LDHA, AURKA, CYP51A1, EXPH5, PLA2G3, STRIP2, CCDC86, MCTP1, LRR1, TNFSF9, EME2, CCL28, PFKFB2, GOT1, PRUNE2, MVD, CIMAP3, DNER, PGF, EEF1E1, PSAT1,
SLC4A8, LIPG, GLI1, TUBA1B, RAB3IL1, HMOX1, DDIT4L, EIF2S2, NIM1K, HSPA9, TRIB3, PHGDH, FDFT1, ZNF722

Gene list: Genes with increased mRNA levels upon HCMV pUL38 expression.
